FAM122A
Homo sapiens, miEAA, miRTarBase mature

microRNAs (4):
hsa-miR-103a-3p, hsa-miR-16-5p, hsa-miR-421, hsa-miR-425-5p
